# anion transmembrane transport (GO:0098656)

Organism: Caenorhabditis elegans
Source: WormEnrichr library Coexpression Predicted GO Biological Process 2018
Set type: genes predicted for the term from their co-expression with genes already linked to it

Genes (129):
- twk-8 (Potassium channel domain-containing protein)
- nhx-8 (Sodium/hydrogen exchanger)
- blmp-1 (B lymphocyte-induced maturation protein 1 homolog)
- pat-2 (Integrin alpha pat-2)
- tni-4 (Troponin I 4)
- cpz-2 (cathepsin X)
- aat-5 (Amino Acid Transporter)
- dpy-2 (Cuticle collagen dpy-2)
- haf-4 (ABC-type antigen peptide transporter)
- dpy-3 (Nematode cuticle collagen N-terminal domain-containing protein)
- adt-2 (A disintegrin and metalloproteinase with thrombospondin motifs adt-2;Peptidase M12B domain-containing protein)
- daf-9 (3-ketosteroid oxygenase;Cytochrome P450)
- acn-1 (Inactive angiotensin-converting enzyme-related protein)
- ZC190.4 (SAM domain-containing protein)
- bre-1 (GDP-mannose 4,6 dehydratase 1)
- pcp-1 (Putative serine protease pcp-1)
- C01C4.3 (Protein kinase domain-containing protein;Putative serine/threonine-protein kinase C01C4.3)
- vha-14 (V-type proton ATPase subunit D)
- dhhc-2 (Palmitoyltransferase)
- kin-29 (Serine/threonine-protein kinase kin-29)
- F35H10.10 (G-protein coupled receptors family 3 profile domain-containing protein)
- myrf-1 (Myelin regulatory factor homolog 1, N-terminal)
- spl-1 (Sphingosine-1-phosphate lyase)
- F09E5.3 (Putative deoxyribose-phosphate aldolase)
- fut-8 (Alpha-(1,6)-fucosyltransferase)
- nstp-2 (UDP-xylose and UDP-N-acetylglucosamine transporter)
- trak-1 (HAP1 N-terminal domain-containing protein)
- cal-3 (EF-hand domain-containing protein)
- snf-3 (Sodium- and chloride-dependent betaine transporter)
- C05C8.7 (mannose-6-phosphate isomerase)
- cgt-1 (Ceramide glucosyltransferase 1)
- ctsa-3.1 (Serine carboxypeptidase ctsa-3.1)
- etfa-1 (putative electron transfer flavoprotein subunit alpha, mitochondrial)
- gly-5 (Polypeptide N-acetylgalactosaminyltransferase 5)
- sams-1 (putative S-adenosylmethionine synthase 1)
- rol-6 (Cuticle collagen rol-6)
- vha-20 (Renin receptor-like C-terminal transmembrane spanning segment domain-containing protein)
- C14H10.3 (Pyridoxal-dependent decarboxylase domain-containing protein 1)
- AC3.5 (Aminopeptidase;Aminopeptidase-like protein AC3.5)
- nhl-1 (RING finger protein nhl-1;RING-type domain-containing protein)
- aat-6 (Amino acid transporter protein 6)
- bar-1 (Beta-catenin/armadillo-related protein 1)
- pat-4 (Integrin-linked protein kinase homolog pat-4)
- strt-10 (START domain-containing protein 10)
- haf-9 (ABC-type antigen peptide transporter)
- vha-16 (V-type proton ATPase subunit)
- unc-15 (Paramyosin)
- fbl-1 (Fibulin-1)
- agmo-1 (Alkylglycerol monooxygenase)
- nhr-85 (Nuclear hormone receptor family member nhr-85)
- mans-2 (Mannosyl-oligosaccharide 1,2-alpha-mannosidase mans-2)
- cept-1 (diacylglycerol cholinephosphotransferase)
- pept-1 (Peptide transporter family 1)
- asg-2 (putative ATP synthase subunit g 2, mitochondrial)
- pcp-3 (Peptidase S28)
- aldo-1 (Fructose-bisphosphate aldolase 1)
- nkb-3 (Sodium/potassium-transporting ATPase subunit beta;putative sodium/potassium-transporting ATPase subunit beta-3)
- bli-3 (Dual oxidase 1)
- pbo-5 (Proton-gated ion channel subunit pbo-5)
- dpy-5 (Cuticle collagen dpy-5)
- cri-3 (Conserved regulator of innate immunity protein 3)
- mca-2 (Calcium-transporting ATPase)
- unc-36 (Voltage-dependent calcium channel unc-36)
- pept-3 (Peptide transporter 3)
- got-1.2 (Aspartate aminotransferase, cytoplasmic)
- tdo-2 (Tryptophan 2,3-dioxygenase)
- nlp-40 (Peptide P4)
- F11E6.8 (Protein kinase domain-containing protein;Serine-threonine/tyrosine-protein kinase catalytic domain-containing protein)
- vha-4 (V-type proton ATPase 21 kDa proteolipid subunit c'')
- lev-11 (Levamisole resistant protein 11;Tropomyosin;Tropomyosin isoforms a/b/d/f;Tropomyosin isoforms c/e)
- slc-36.2 (Amino acid transporter transmembrane domain-containing protein)
- gas-1 (putative NADH dehydrogenase)
- ptr-1 (SSD domain-containing protein)
- lin-18 (Inactive tyrosine-protein kinase RYK)
- acy-3 (adenylate cyclase)
- sem-4 (Spalt-like protein sem-4)
- unc-82 (Protein kinase domain-containing protein)
- ram-2 (Nematode cuticle collagen N-terminal domain-containing protein)
- Y32F6A.4 (Amino acid transporter transmembrane domain-containing protein)
- soc-2 (Leucine-rich repeat protein soc-2)
- acl-1 (Putative 1-acyl-sn-glycerol-3-phosphate acyltransferase acl-1)
- tsp-14 (Tetraspanin-14)
- eff-1 (Protein kinase domain-containing protein)
- act-5 (Actin)
- sulp-7 (SLC26A/SulP transporter domain-containing protein;STAS domain-containing protein)
- mec-5 (uncharacterized protein)
- nspg-6 (DUF19 domain-containing protein)
- T06A4.3 (Peptidase M14 domain-containing protein;ShKT domain-containing protein)
- tmem-135 (Transmembrane protein 135 homolog)
- hxk-2 (Phosphotransferase)
- fce-1 (CAAX prenyl protease 1 homolog)
- let-754 (Adenylate kinase)
- gsnl-1 (Gelsolin-like protein 1)
- K02G10.5 (Solute carrier organic anion transporter family member)
- nhx-2 (Na(+)/H(+) exchanger protein 2)
- sdha-1 (Succinate dehydrogenase)
- ipp-5 (inositol-polyphosphate 5-phosphatase;putative type I inositol 1,4,5-trisphosphate 5-phosphatase)
- Y47G6A.19 (Zinc carboxypeptidase A 1)
- unc-96 (CRE-UNC-96 protein)
- swt-7 (Sugar transporter SWEET)
- mboa-1 (O-acyltransferase)
- vha-5 (V-type proton ATPase 116 kDa subunit a 2)
- efn-2 (Ephrin RBD domain-containing protein)
- sqt-2 (Nematode cuticle collagen N-terminal domain-containing protein)
- aqp-7 (Aquaporin-9)
- mlc-1 (Myosin regulatory light chain 1)
- R07E3.1 (Papain family cysteine protease;Pept_C1 domain-containing protein)
- ceh-18 (Homeobox protein ceh-18;POU domain protein)
- nekl-3 (Serine/threonine-protein kinase nekl-3)
- bus-24 (Post-GPI attachment to proteins factor 2-like)
- zipt-13 (Zrt (ZRT), Irt- (IRT-) like Protein Transporter)
- egl-15 (Myoblast growth factor receptor egl-15;receptor protein-tyrosine kinase)
- fitm-2 (Acyl-coenzyme A diphosphatase FITM2)
- sqt-1 (Cuticle collagen sqt-1)
- lon-8 (Protein lon-8)
- ctsa-2 (Carboxypeptidase)
- dpy-31 (Zinc metalloproteinase dpy-31)
- bas-1 (Aromatic-L-amino-acid decarboxylase)
- inx-16 (Innexin-16)
- rpl-11.2 (Large ribosomal subunit protein uL5B)
- asb-2 (ATP synthase F(0) complex subunit B2, mitochondrial)
- snf-11 (Transporter)
- bckd-1B (2-oxoisovalerate dehydrogenase subunit beta, mitochondrial)
- alp-1 (LIM zinc-binding domain-containing protein;PDZ and LIM domain protein Zasp)
- vha-12 (V-type proton ATPase subunit B 1)
- dhcr-24 (Delta(24)-sterol reductase;Delta(24)-sterol reductase homolog dhcr-24)
- ptr-18 (Patched-related protein 18)
- mup-2 (Troponin T)
- nhx-9 (putative Na(+)/H(+) antiporter nhx-9)
